Organism: Homo sapiens
Source: ChEA3 tissue library, colon
Content: genes co-expressed with the factor in samples of this tissue

Co-expressed genes (300):
MAP1A, MRAS, CDH2, PDE1C, BACE1, VEGFC, FBN1, GDF6, COL12A1, LOX, CALU, ALPK2, NTM, VCAN, CLIP3, FGF2, MAP1B, SEPTIN11, C1orf198, ANTXR1, HS3ST3A1, MN1, LOXL3, GPR176, RAB3B,
FRMD6, OXTR, EDA2R, EPHA5, GPX8, LHFPL6, ITGBL1, PSG5, KRTAP1-5, LRRC17, SPOCK1, DOK5, ZNF804A, GREM1, INHBA, CEP170, ITGB1P1, LPAR1, ADAM12, RP11-309L24.6, PLPP4, UCHL1, DGKI, CCDC80, EXT1,
SERPINE2, TWSG1, RECK, FSTL1, ITGA11, STC2, KIRREL1, CDC42EP3, PRKD1, KCNK2, PCDHGC5, ADAMTS12, MOXD1, KCND2, BMERB1, HEG1, SYPL2, MGARP, WWC2, ALDH1L2, CDH4, RPS20P20, COLEC10, FBN2, LAMC1,
FBLN5, PDCD1LG2, CD248, SNAI2, KRT34, CAP2, AK5, SGCB, ACTC1, ALCAM, FAM180A, CALHM5, FZD2, PALM2AKAP2, AC006116.27, GMNC, TPBG, CLMP, CORO2B, SCUBE3, MFAP5, BDNF, PAPPA, CD44, RP11-81B10.2,
DLC1, CMKLR2, STK32B, NEK7, DKK3, FAM204CP, PEA15, ZMAT3, COPZ2, PCDH18, ANGPT1, ADAMTS5, COL1A2, PPP1R3C, EVA1A, C8orf48, NREP, NAV1, LTBP2, RP11-136F16.2, GLT8D2, INSYN2B, SPARC, KIAA1549L, RTL3,
IGFBP3, PCDHGA2, LCE2A, VGLL3, B3GNT9, RAP1BP1, HAS2, FRMPD4, PRRX2, TMEM47, PKD2, TEAD1, BNC1, CDH11, AC108463.2, CHRM2, CYP1B1, COL1A1, RTL9, LRRC15, KATNAL1, IKBIP, POPDC3, MEIS3, SVEP1,
RP11-762B21.5, AC008522.1, PCDHGA7, TRAM2, FN1, WI2-1896O14.1, FAP, RUSC2, ZFHX4, RPS12P5, PRAF2, UACA, AHRR, COL11A1, RGS20, SYNC, NRK, ANXA5, CCND1, RND3, BMPER, RGS7, SLC16A2, GRIA3, RP5-1046G13.2,
VAT1L, PLPPR4, P3H2, DDIT4L, SPDL1, FOXL1, MAGED1, CKAP4, CYP2F2P, SLC35B4, C2CD2, F2R, PNMA2, CALD1, MFGE8, SULF1, UBE2CP3, RTN4, SHISAL1, WNT5B, PDGFC, FGF5, DSEL, ATP6V1G2, KCNH1,
MMP2, GLIS2, EBF2, DAB2, NEXN, PAMR1, RTL8B, HMCN1, STX2, SALL1, ACAN, BICC1, PCDHGB4, RP11-57K17.1, PARVA, CHN1, SYDE1, BDKRB1, PCDHGA4, TPM1, NID2, ABCC4, PTPN14, TMEM200A, RAI14,
MAMLD1, EFEMP2, FHOD3, TSLIG3A, ARID5B, ASAP1, LOXL2, NSG1, PPME1, DZIP1, FIGN, EBF3, SCN9A, EHD3, CDR1, FKBP9, TNFRSF11B, ATP10A, ARSB, DACT1, RP11-756G12.1, LAYN, SLC41A1, AR, HIF1A,
RDH10, NETO1, ADAMTS19, SPOCD1, WASF3, GFRA1, DEGS1, TPST1, ACVR1, F2RL2, TPM4, MLLT11, MARCHF4, TPM2, NAV3, LYPD1, SPIRE1, ARNT2, ADAMTS7, EID1, SGIP1, IGFBP7, PBX3, MXRA7, RTL8C,
DDAH1, MYO1B, PCDHGA12, SPATA9, PTX3, SSTR1, PIANP, ZFP28, DCLK2, SH3BP4, AMIGO2, SMARCA1, AC009237.2, SCRN1, CTIF, ITGB5, PRRX1, SLITRK1, FST, AC068491.3, MAP4K4, ADAMTS1, MRC2, CAMSAP2, KLHL29

Transcription factor: GLI2 (GLI family zinc finger 2)
